PMC10750291__F6
Homo sapiens, Harmonizome dataset PFOCR Pathway Figure Associations 2024

Biological mechanism and emerging therapeutic interventions of liver aging (Pathway Figure Optical Character Recognition, )

Study: PMC10750291
Link: https://pfocr.wikipathways.org/figures/PMC10750291__F6.html
Set type: pathway
Association: protein-pathway associations extracted from figures in published literature
Measurement: association by literature curation

Genes (41):
- S100A7 (S100 calcium binding protein A7)
- MYC (MYC proto-oncogene, bHLH transcription factor)
- TAL1 (TAL bHLH transcription factor 1, erythroid differentiation factor)
- SMC3 (structural maintenance of chromosomes 3)
- CDC6 (cell division cycle 6)
- NDC80 (NDC80 kinetochore complex component)
- APC (APC regulator of Wnt signaling pathway)
- MAU2 (MAU2 sister chromatid cohesion factor)
- LCN2 (lipocalin 2)
- CDK2 (cyclin dependent kinase 2)
- SMAD4 (SMAD family member 4)
- CDK4 (cyclin dependent kinase 4)
- CDH1 (cadherin 1)
- ESCO2 (establishment of sister chromatid cohesion N-acetyltransferase 2)
- DDX11 (DEAD/H-box helicase 11)
- DBF4 (DBF4-CDC7 kinase regulatory subunit)
- FADD (Fas associated via death domain)
- TH (tyrosine hydroxylase)
- E2F4 (E2F transcription factor 4)
- ATRX (ATRX chromatin remodeler)
- TICRR (TOPBP1 interacting checkpoint and replication regulator)
- CDC25A (cell division cycle 25A)
- RAD21 (RAD21 cohesin complex component)
- WAPL (WAPL cohesin release factor)
- TRIP13 (thyroid hormone receptor interactor 13)
- CD4 (CD4 molecule)
- SMAD3 (SMAD family member 3)
- PCNA (proliferating cell nuclear antigen)
- ESCO1 (establishment of sister chromatid cohesion N-acetyltransferase 1)
- CDC7 (cell division cycle 7)
- BUB3 (BUB3 mitotic checkpoint protein)
- CDK7 (cyclin dependent kinase 7)
- S100A9 (S100 calcium binding protein A9)
- TRADD (TNFRSF1A associated via death domain)
- CDK6 (cyclin dependent kinase 6)
- SKP2 (S-phase kinase associated protein 2)
- MTBP (MDM2 binding protein)
- MDM2 (MDM2 proto-oncogene)
- CDK1 (cyclin dependent kinase 1)
- CDC20 (cell division cycle 20)
- SMAD2 (SMAD family member 2)
